Organism: Homo sapiens
Source: GenCC gene-disease validity submissions

Genes (1):
- BMPER (BMP binding endothelial regulator): strong (autosomal recessive, Labcorp Genetics (formerly Invitae)) PMID:20869035 PMID:21990102; supportive (autosomal recessive, Orphanet) PMID:20869035 PMID:21990102; definitive (autosomal recessive, G2P) PMID:20869035; strong (autosomal recessive, PanelApp Australia) PMID:20869035 PMID:30006055

Disease: diaphanospondylodysostosis
Identifier: MONDO:0011946
